ATF6B (activating transcription factor 6 beta)
Homo sapiens, ChEA3 tissue library, heart

Content: genes co-expressed with the factor in samples of this tissue

Co-expressed genes (300):
CC2D1A, SLC16A2, C1orf216, GMIP, MRI1, ABC7-42404400C24.1, MRTFA, IFT20, TRPV4, NABP2, RNF212, SLC39A13, IKBKE, AP1S3, PRELID3A, POLN, RNASE10, ZNF419, NFKBIB, TAOK2, GPN2, PSTPIP1, ADARB1, ANKMY1, EMC4,
AMDHD1, ARSK, MANSC1, CASP8, AP1G1, SMCR8, DEF6, MPZL3, PSG6, DYNC2LI1, MS4A4E, VDR, TDRD12, PNPLA1, CFAP46, FRMPD2B, RAET1K, ST7L, KRT18P59, TTPA, SLC6A11, ABCC2, OTOG, RPS11P6, TSR3,
DISP1, RP13-130D24.1, CD70, CACNA1B, RP11-331G2.6, ARHGAP42P4, GAPDHP20, CPB2, ACER3, AP003068.18, RP11-1016B18.1, RPSAP5, GNG3, RP11-98P2.1, SLC25A38P1, PPP1R26P2, PKMP5, TNRC18P3, CKAP2P1, SHC1P2, UBASH3A, PATE1, CCL28, RPSAP69, DUX4L19,
SULT1C4, RP11-270M14.1, TP53AIP1, KRT8P11, AGGF1P3, KRT76, OR14C36, KRTAP5-5, AC009518.2, DDX6P2, OPN1MW, RP11-15H7.2, OR11H6, PDILT, RP11-72M10.8, SIGLEC21P, OR7D1P, RP11-28O3.1, RP11-294C11.8, AC007551.2, ZNF33CP, RPL21P135, FCGR3B, RP11-160H12.3, DLGAP1,
GFRAL, USP9YP3, SLC51A, FAM9B, GSDMA, KCNV2, HSP90AA2P, KCNAB3, TSSK1A, UPP2, NAAA, CNBD2, ZCWPW2, SDR42E1, CLCN2, CXCL16, C4orf36, UGT1A10, RAET1E, AC083899.1, ETF1P2, SPATA31C1, SWSAP1, RP11-334E6.2, RP11-820K3.3,
LIMK1, CHIAP2, SCML4, SPATA21, AC008686.1, MUC20P1, HMGB1P8, ANKRD36BP2, KB-1980E6.2, STAR, IL1R2, AK7, EVPL, SLC9A4, CIROZ, PCDHA9, CLLU1, TEX101, SLC27A5, MROH8, MZB1, LAX1, MAP3K15, BRPF1, FAM90A24,
ELAPOR1, TULP2, EPHA5, CFAP74, TREM1, RP3-499B10.3, FUT3, SLC7A14, RP11-52B19.10, SIPA1L3, ACTG1P9, SLC26A8, ZNF687, RIMKLBP2, KLF2P4, OTOA, SPC25, INPP5F, CATSPERG, KLK10, RP11-402K9.1, MAGIX, MMP8, RGS8, ACBD7,
TGFA, PROSER3, EEF1A1P4, SLC25A10, SGO2, SLC38A11, P2RX3, USP19, SMOX, GALR1, GCM1, NIBAN3, TWIST1, KCNC2, HERPUD2, RAP1GAP, NTRK3, MPPED1, MDS2, RP11-386I23.1, C16orf89, PRKD3, CAMK1G, NEK2, TALDO1,
GALK2, LRTOMT, PPP6C, CD101, MGMT, VRK2, C16orf95, MTBP, PLD6, KCNJ10, MUC13, IL7R, TYW5, RPS6KA5, CDH15, RP11-212P7.1, ZFR2, NOS2P3, GSG1, PLEKHD1, FAM161A, RELB, ARHGAP8, SEC14L6, TSPAN19,
ZFP64, TCFL5, MFSD2B, KRT15, B3GALT1, NAV3, FBXO24, TMEM191C, MAP1LC3C, GCNT3, SLIRP, SDCCAG8, STAP2, BMP8B, PKN1, RP11-526A4.1, SLC17A5, SP140L, CEP41, PCDHGC3, ZNF556, INIP, RP11-345J4.3, TENM1, ADH4,
NUPR1, APOBEC3G, SGK3, CCDC125, CINP, ZNF585A, DCDC1, CD40, HDDC3, HK3, PSMD12, FRMPD1, CTD-3105H18.18, C21orf58, CACNA1A, CNTN1, C12orf76, ZNF114, HLA-DQB1, PRDM7, TRPV1, ZNF677, ZNF253, THADA, TMEM138,
DDX25, RP11-586D19.1, LY75-CD302, COQ7, AP3D1, TRIQK, RAB5IF, ATP10B, SANBR, CTRL, TNFRSF9, RP11-451G4.2, MKRN1, CYB561A3, YRDC, FAM111A, TSSC2, ASB7, KIF18B, SLC35E3, ZNF765, TONSL, ZNF83, TAF8, TRIM66
